endocrine pancreas development
Gallus gallus, Gene Ontology annotations

The process whose specific outcome is the progression of the endocrine pancreas over time, from its formation to the mature structure. The endocrine pancreas is made up of islet cells that produce insulin, glucagon and somatostatin.

Identifier: GO:0031018
Parent terms: is a animal gross anatomical part developmental process; part of pancreas development; part of endocrine system development
Child terms with annotated genes: type B pancreatic cell differentiation (11); pancreatic A cell differentiation (4); pancreatic D cell differentiation (1); pancreatic epsilon cell differentiation (1)
Aspect: biological process
Evidence codes: IBA biological aspect of ancestor; IEA electronic annotation

Genes annotated directly (1):
- RFX6 (regulatory factor X6): involved in, IBA; IEA

Genes annotated directly: involved in, IEA (5):
- DSG2 (desmoglein 2)
- IL6R (interleukin 6 receptor)
- NEUROD1 (neuronal differentiation 1)
- EIF2AK3 (eukaryotic translation initiation factor 2 alpha kinase 3)
- FOXA2 (forkhead box A2)

Further genes annotated to more specific terms (11):
- A0A8V0XXN4
- BMP4 (bone morphogenetic protein 4)
- ARX (aristaless related homeobox)
- A0A8V0YYW8
- CDK6 (cyclin dependent kinase 6)
- PAX6 (paired box 6)
- BMP6 (bone morphogenetic protein 6)
- MNX1 (motor neuron and pancreas homeobox 1)
- DLL1 (delta like canonical Notch ligand 1)
- BMP5 (bone morphogenetic protein 5)
- CDH2 (cadherin 2)
